post-translational protein modification
Rattus norvegicus, Gene Ontology annotations

The process of covalently altering one or more amino acids in a protein after the protein has been completely translated and released from the ribosome.

Identifier: GO:0043687
Synonyms: post-translational amino acid modification; post-translational modification; posttranslational amino acid modification; posttranslational modification; posttranslational protein modification; PTM
Parent terms: is a protein modification process
Child terms with annotated genes: protein poly-ADP-ribosylation (7); protein auto-ADP-ribosylation (12); protein modification by small protein conjugation or removal (700)
Aspect: biological process
Further genes annotated only to more specific terms: 710
Evidence codes: IBA biological aspect of ancestor; IEA electronic annotation; ISO sequence orthology; ISS sequence or structural similarity

Genes annotated directly (8):
- Aurkb (aurora kinase B): involved in, ISS; IEA; ISO
- Jak2 (Janus kinase 2): involved in, ISS; IEA; ISO
- Large1 (LARGE xylosyl- and glucuronyltransferase 1): acts upstream of or within, ISO
- Sirt2 (sirtuin 2): involved in, IEA
- Sirt6 (sirtuin 6): involved in, IEA
- Stt3b (STT3 oligosaccharyltransferase complex catalytic subunit B): involved in, IBA; ISO
- Usp34 (ubiquitin specific peptidase 34): involved in, IEA
- Vipas39 (VPS33B interacting protein, apical-basolateral polarity regulator, spe-39 homolog): acts upstream of or within, ISO

Genes annotated directly: involved in, ISO (7):
Zdhhc9 Cdk2 Metap1d Naa50 Dcaf1 Ttl Padi4

Genes annotated directly: involved in, ISS; ISO (5):
- Golga7 (golgin A7)
- Map3k12 (mitogen activated protein kinase kinase kinase 12)
- Rhbdd1 (rhomboid domain containing 1)
- Tpst1 (tyrosylprotein sulfotransferase 1)
- Pkn1 (protein kinase N1)

Genes annotated directly: involved in, IEA; ISO (8):
- Pdf (peptide deformylase (mitochondrial))
- Atg5 (autophagy related 5)
- Baz1b (bromodomain adjacent to zinc finger domain, 1B)
- Rps6ka4 (ribosomal protein S6 kinase A4)
- Ccna2 (cyclin A2)
- Sumf1 (sulfatase modifying factor 1)
- Rps6ka5 (ribosomal protein S6 kinase A5)
- Hlcs (holocarboxylase synthetase)
